Organism: Bos taurus
Source: Gene Ontology annotations
Aspect: biological process
Evidence codes: IBA biological aspect of ancestor; IDA direct assay; IEA electronic annotation; ISS sequence or structural similarity

Genes annotated directly (6):
- ITGB1BP1 (integrin subunit beta 1 binding protein 1): involved in, ISS
- MACIR (macrophage immunometabolism regulator): involved in, IBA
- HYAL2 (hyaluronidase 2): involved in, ISS
- MIR124A-1 (microRNA mir-124a-1): involved in, IDA (results in movement of fibroblast of pulmonary artery) PMID:24122720
- FGF2 (fibroblast growth factor 2): involved in, IEA
- RAC1 (Rac family small GTPase 1): involved in, IEA

GO term: negative regulation of fibroblast migration
Any process that decreases the rate, frequency or extent of fibroblast cell migration. Fibroblast cell migration is accomplished by extension and retraction of a pseudopodium.
Identifier: GO:0010764
Synonyms: negative regulation of fibroblast cell migration
Parent terms: is a regulation of fibroblast migration; is a negative regulation of cell migration
Regulates: negatively regulates fibroblast migration
